Organism: Homo sapiens
Source: ChEA3, Enrichr query co-occurrence library
Content: the 300 genes that most often appear with the factor in gene lists submitted for enrichment analysis

Co-occurring genes (297):
NCOA3, LRIG1, EGR1, FANCA, BHLHE40, PTP4A3, DDR2, DLEC1, CHEK2, AURKB, BRCA1, FOS, LAMB3, HOOK1, PLPPR3, PXDN, HOOK2, ETS1, POLR1B, CEBPB, IRF1, CHD6, CXCL10, CACNA1A, PCK1,
DDIT4, TFCP2L1, DTL, UBE2T, EFNA2, COLEC11, LGALS12, PDE2A, MYC, CYP21A2, ATF3, PSMA7, NOL6, ASTN1, JUN, MYB, TRAPPC9, GATA3, TINAGL1, GATD3, SGK3, SATB2, THBS1, VSIG2, CELSR1,
ID1, BCL6, NFATC2, DHX8, CDKN1A, HECA, DPYSL2, PIK3R1, GDF15, STAT5A, PKN1, HHAT, DUSP12, LAMC2, DNPEP, TGM2, DLK1, PDPK1, IGFBP5, PAEP, FGFR1, CREM, PMEPA1, CXCR4, JUNB,
CDKN3, FMO4, NR5A1, LOXL2, TXNIP, SLC1A5, BRCA2, POLR2D, LGALS13, STAT1, SERPINB8, SNAI1, CADPS2, COL4A1, MAFB, PCDHB16, IER3, MRTFA, ALPL, KRT19, GADD45G, NFIA, BCL11A, SERPINE1, MMP25,
EEF1A2, COL20A1, NPPC, BMP7, PRNP, KCNH4, FANCD2, FOSB, NR2F1, EPAS1, NR4A1, SDC4, FZD9, POLR1G, ZFHX3, JPH3, EGR2, AKAP7, FN1, KLF4, FOSL2, TFAP2C, ESR1, SOX9, VPS13D,
NAV2, LPL, ZBTB16, TPM1, TRIP13, RUNX1, EPRS1, HMGB2, ASGR2, NTRK2, MEIS3P1, ZBP1, NR5A2, FHL2, PCDHGA5, IGFBP3, RRM2, TCF7L2, CDK5R2, DNMT3B, RALY, EIF4E3, BIRC5, ADGRV1, TUBB2B,
COL5A1, PRKCSH, MELTF, CEBPA, ROBO1, ELF3, TNS1, RAD51, CCNB1, BTG2, HMCN1, HNF4A, BCAS1, MT2A, XK, FOXA1, FOSL1, SOCS3, G0S2, CDCA8, IRF8, IQGAP2, KIF1A, SMIM29, NR3C1,
MYBL2, NRXN2, TRPM2, FADS1, MYH9, SPI1, MLF2, FANCI, DUSP6, SATB1, TUBA8, RXRA, RUNX3, ANK1, SKA3, DHX15, EPHA2, TNFRSF1B, PPARGC1A, FBF1, AHNAK, RBM38, CELF2, REXO2, MYO18B,
ABCB4, TGFBR3, PPARG, NAP1L5, NFIX, LAMB1, BMP2, CDH4, SULF2, PIGU, AKNA, MOCOS, KIT, EGFR, KRT18, ANXA1, STAT3, E2F1, WFDC2, MMP9, PAIP2B, NR3C2, SORL1, DIP2B, TFAP2A,
FLNB, AURKA, NFIC, KLF5, DAZL, CCN2, NELL2, ESRRG, NR4A2, PPP1R16B, ANXA2, HMGA1, HSPA1A, GLIS3, FADD, SLC45A3, ID3, LDHD, MYCN, ZIC2, PPARA, LIPG, CDH19, SOX2, DPYSL5,
CSTB, COBL, RBBP8, KLF2, TOP2A, CDH2, GLI2, FABP5P1, GATA2, FZR1, OSER1, IRF4, JUND, PKLR, TOX, NKD1, NNMT, EGLN3, ST3GAL1, NEDD4L, GLDC, LPIN1, GADD45B, LMO2, CPNE1,
MET, SMAD3, KRT8, ZBTB20, RBM47, CDKN1C, NDRG1, LONP1, PMAIP1, PRKCQ, VIM, MEIS2, LPAR1, MAGEA4, TGFBI, ABCG1, VEGFA, SLCO4A1, IGFBP2, FZD7, EXO1, ASS1

Transcription factor: CTCFL (CCCTC-binding factor like)
